Therapeutic Target Database, successful target

Drugs by highest clinical status
Approved: Plazomicin (inhibitor)

Function: S-adenosyl-L-methionine-dependent 2'-O-ribose methyltransferase that catalyzes the formation of 2'-O-methyluridine at position 1369 (Um1369) in the 16S mitochondrial large subunit ribosomal RNA (mtLSU rRNA), a universally conserved modification in the peptidyl transferase domain of the mtLSU rRNA.
EC number: EC 2.1.1.-
Class: Methyltransferase
Synonyms: rRNA methyltransferase 2, mitochondrial; Protein ftsJ homolog 2; 16S rRNA [Um1369] 2'-O-methyltransferase; 16S rRNA (uridine(1369)-2'-O)-methyltransferase
Gene: MRM2
Target: Mitochondrial rRNA methyltransferase 2 (MRM2)
